Chloride channel protein 2 (CLC-2)
Therapeutic Target Database, successful target

Gene: CLCN2
Synonyms: ClC-2 chloride channel; ClC-2 Cl- channel; ClC-2; CLCN2
Class: Chloride channel
Function: Voltage-gated chloride channel. Chloride channels have several functions including the regulation of cell volume; membrane potential stabilization, signal transduction and transepithelial transport.

Drugs by highest clinical status
Approved: Lubiprostone (activator)
Phase 2: RK-023 (modulator)
Investigative: diphenylamine-2-carboxylic acid (blocker (channel blocker)); Acid-activated omeprazole (activator); NPPB (blocker (channel blocker))
